GO term: negative regulation of gene expression, epigenetic
Species: Arabidopsis thaliana
Database: Gene Ontology annotations
Description: An epigenetic process that silences gene expression at specific genomic regions through chromatin remodeling either by modifying higher order chromatin fiber structure, nucleosomal histones, or the cytosine DNA methylation.
Identifier: GO:0045814
Synonyms: down regulation of gene expression, epigenetic; down-regulation of gene expression, epigenetic; downregulation of gene expression, epigenetic
Parent terms: is a negative regulation of gene expression; is a epigenetic regulation of gene expression
Child terms with annotated genes: heterochromatin formation (120); negative regulation of gene expression via chromosomal CpG island methylation (19)
Aspect: biological process
Evidence codes: IBA biological aspect of ancestor; IDA direct assay; IEA electronic annotation; IGI genetic interaction; IMP mutant phenotype; IPI physical interaction; ISS sequence or structural similarity; TAS traceable author statement

Genes annotated directly (39):
- PKDM7D (Transcription factor jumonji (jmj) family protein / zinc finger (C5HC2 type) family protein): involved in, IDA PMID:30712008; IMP (occurs in PO:0025034) PMID:32572214; IEA
- CYP71 (cyclophilin71): involved in, IDA PMID:17704213
- AT5G10010 (myosin-H heavy protein): acts upstream of or within, IMP PMID:23408827
- NAC052 (NAC domain containing protein 52): involved in, IMP PMID:25578968
- EBS (PHD finger family protein / bromo-adjacent homology (BAH) domain-containing protein): involved in, IMP PMID:25281686; IBA; IEA
- EMF1 (embryonic flower 1 (EMF1)): involved in, IMP PMID:18281509
- HDA05 (histone deacetylase 5): involved in, IDA PMID:25922987
- CLF (SET domain-containing protein): involved in, IMP PMID:30307069
- ZFP8 (zinc finger protein 8): involved in, IPI with CLF, FIE, SWN PMID:41574435
- OTLD1 (OTU-like cysteine protease family protein): involved in, IDA PMID:21690391; IMP PMID:27999174
- HDA15 (histone deacetylase 15): involved in, IDA PMID:23548744
- CMT3 (chromomethylase 3): acts upstream of or within, IGI with SUP PMID:11349138
- VRN5 (Fibronectin type III domain-containing protein): involved in, IMP PMID:17174094
- TFL2 (uncharacterized protein): acts upstream of or within, IMP PMID:16549797 | involved in, IBA
- SUVR5 (histone-lysine N-methyltransferase SUVR5): involved in, IMP PMID:17224141
- JMJ14 (JUMONJI 14): acts upstream of or within, IMP PMID:31429787 | involved in, IMP PMID:25578968; IEA
- SHL1 (PHD finger family protein / bromo-adjacent homology (BAH) domain-containing protein): involved in, IMP PMID:25281686; IBA; IEA
- DNMT2 (DNA methyltransferase-2): involved in, IMP PMID:20331964
- AT4G04260 (Bromo-adjacent homology (BAH) domain-containing protein): involved in, ISS; IBA
- TASIR-ARF (ncRNA): acts upstream of or within, IDA PMID:15851028
- AT5G16680 (RING/FYVE/PHD zinc finger superfamily protein): acts upstream of or within, IDA PMID:33277495
- VIN3 (Fibronectin type III domain-containing protein): involved in, IMP PMID:17174094
- AT4G17810 (C2H2 and C2HC zinc fingers superfamily protein): involved in, IPI with CLF, FIE, SWN PMID:41574435
- NAC050 (NAC domain containing protein 50): involved in, IMP PMID:25578968
- JMJD5 (2-oxoglutarate (2OG) and Fe(II)-dependent oxygenase superfamily protein): involved in, IDA PMID:25267112
- MOM (ATP-dependent helicase family protein): acts upstream of or within, IMP PMID:30238536 | involved in, IMP PMID:22346760; IBA
- RING1A (RING 1A): acts upstream of or within, IGI with RING1B PMID:19097900 | involved in, IGI with RING1B PMID:19097900; IBA
- AT1G63490 (transcription factor jumonji (jmjC) domain-containing protein): involved in, IMP PMID:31038749
- CPL2 (carboxyl-terminal domain (ctd) phosphatase-like 2): acts upstream of or within, IDA PMID:33277495
- AT1G21610 (wound-responsive family protein): involved in, IMP PMID:25600486
- SWN (SET domain-containing protein): involved in, IMP PMID:30307069
- AT3G02890 (RING/FYVE/PHD zinc finger superfamily protein): acts upstream of or within, IDA PMID:33277495
- HIRA (histone chaperone HIRA-like protein): acts upstream of or within, TAS PMID:16243907
- SUVH4 (histone-lysine N-methyltransferase, H3 lysine-9 specific SUVH4-like protein): acts upstream of or within, IDA PMID:11898023
- RING1B (RING 1B): acts upstream of or within, IGI with RING1A PMID:19097900 | involved in, IBA
- AT5G46910 (Transcription factor jumonji (jmj) family protein / zinc finger (C5HC2 type) family protein): involved in, IMP PMID:30899015
- MEE27 (Transcription factor jumonji (jmj) family protein / zinc finger (C5HC2 type) family protein): acts upstream of or within negative effect, IMP PMID:25009544
- AT4G11560 (bromo-adjacent homology (BAH) domain-containing protein): acts upstream of or within, IDA PMID:33277495 | involved in, IMP PMID:33433058; IBA
- AT3G45880 (2-oxoglutarate (2OG) and Fe(II)-dependent oxygenase superfamily protein): involved in, IDA PMID:25267112

Genes annotated directly: involved in, IBA (5):
- HAT3.1 (Homeodomain-like protein with RING/FYVE/PHD-type zinc finger domain-containing protein)
- AT4G23120 (Bromo-adjacent homology (BAH) domain-containing protein)
- AT3G43990 (Bromo-adjacent homology (BAH) domain-containing protein)
- PRHA (pathogenesis related homeodomain protein A)
- AT2G25120 (Bromo-adjacent homology (BAH) domain-containing protein)

Further genes annotated to more specific terms (126):
FIS2, DML3, VIM5, EMB2770, FDM3, FDM1, BRM, ROS4, DRM3, SYD, DCL3, VIM4, DMT2, CHR42, AT3G17740, FAS2, HTA9, AT1G11100, CHR40, SUVH5, AT5G50780, VRN2, FHY1, RAT5, AT3G20010,
IBM1, FPA, DCL4, AT5G59390, CMT2, ETL1, SUVH2, EIP9, NRPD2A, RDM4, HTA10, AT2G42940, AT3G32330, VIM2, VIM3, HTA12, AT3G31900, CHR11, DRD1, AGO6, DCL2, CHR38, HOG1, AT1G09060, VEL2,
AT3G17712, ATMS1, AT5G09540, AT1G09320, SUVR2, KTF1, AT1G28060, FAS1, AT4G24970, AT1G50410, CHR23, AT2G16490, IDN2, MET1, CHR34, HTA8, HTA7, RDM1, CMT1, HAG2, AT5G40530, FHL, AT4G01780, AT2G28240, NERD,
HTA4, ATCHR12, HTA2, AGO4, AT1G49590, AT5G11470, EDA16, HTA13, DRM2, SUVH9, FDM5, AT1G18950, CHR17, FDM2, EDM2, DRM1, chr31, SHH1, SUVR4, AT5G35910, AT3G29375, HDA6, SUVR1, H2AXA, DMS11,
AT1G54440, MSI1, AT4G16810, MEE57, EMF2, AT4G08990, AT4G01180, FIE, NRPB9B, AT3G54760, HTA6, FDM4, VEL1, AT1G62970, ORTHL, AT3G32280, CHR1, DMS3, FCA, VIM1, MEA, HTA11, GAMMA-H2AX, FVE, AT3G06520,
emb1220
